# muscle cell differentiation

Organism: Homo sapiens
Source: miEAA, miRPathDB GO Biological process mature

microRNAs (63):
hsa-let-7a-5p, hsa-let-7c-5p, hsa-miR-1-3p, hsa-miR-101-3p, hsa-miR-106a-5p, hsa-miR-124-3p, hsa-miR-125a-5p, hsa-miR-125b-5p, hsa-miR-126-3p, hsa-miR-128-1-5p, hsa-miR-130a-3p, hsa-miR-130b-3p, hsa-miR-133a-3p, hsa-miR-133b, hsa-miR-138-5p, hsa-miR-140-5p, hsa-miR-143-3p, hsa-miR-144-3p, hsa-miR-145-5p, hsa-miR-148a-3p, hsa-miR-149-5p, hsa-miR-152-3p, hsa-miR-17-5p, hsa-miR-182-5p, hsa-miR-183-5p,
hsa-miR-184, hsa-miR-185-5p, hsa-miR-199a-3p, hsa-miR-199a-5p, hsa-miR-199b-5p, hsa-miR-19a-3p, hsa-miR-19b-3p, hsa-miR-200a-3p, hsa-miR-200b-3p, hsa-miR-200c-3p, hsa-miR-203a-3p, hsa-miR-204-5p, hsa-miR-206, hsa-miR-212-3p, hsa-miR-218-5p, hsa-miR-22-3p, hsa-miR-224-5p, hsa-miR-29a-3p, hsa-miR-29b-3p, hsa-miR-29c-3p, hsa-miR-30a-3p, hsa-miR-331-3p, hsa-miR-34a-3p, hsa-miR-34a-5p, hsa-miR-429,
hsa-miR-451a, hsa-miR-4750-3p, hsa-miR-486-3p, hsa-miR-574-3p, hsa-miR-6761-3p, hsa-miR-6814-3p, hsa-miR-6872-5p, hsa-miR-708-5p, hsa-miR-885-5p, hsa-miR-892b, hsa-miR-9-3p, hsa-miR-9-5p, hsa-miR-96-5p
